platelet alpha granule organization
Gallus gallus, Gene Ontology annotations

A process that is carried out at the cellular level which results in the assembly, arrangement of constituent parts, or disassembly of a platelet alpha granule. A platelet alpha granule is a secretory organelle found in blood platelets.

Identifier: GO:0070889
Synonyms: platelet alpha granule organisation; platelet alpha-granule organization
Parent terms: is a secretory granule organization
Aspect: biological process
Evidence codes: IEA electronic annotation

Genes annotated directly (1):
- VPS33B (VPS33B late endosome and lysosome associated): involved in, IEA
